sperm axoneme assembly
Sus scrofa, Gene Ontology annotations

The assembly and organization of the sperm flagellar axoneme, the bundle of microtubules and associated proteins that forms the core of the eukaryotic sperm flagellum, and is responsible for movement.

Identifier: GO:0007288
Parent terms: is a developmental process involved in reproduction; is a axoneme assembly; part of sperm flagellum assembly
Aspect: biological process
Evidence codes: IBA biological aspect of ancestor; IEA electronic annotation; ISS sequence or structural similarity

Genes annotated directly (1):
- SPEF2 (sperm flagellar and cilia associated 2): involved in, IBA; IEA; ISS

Genes annotated directly: involved in, IBA (6):
MEIG1, CEP131, TTLL1, TPGS1, CFAP20, TTLL5

Genes annotated directly: involved in, IEA (10):
BBOF1, CCDC146, CFAP58, DNAH1, DNAH12, DNAH3, DRC7, MNS1, TBC1D21, ZMYND12

Genes annotated directly: involved in, IBA; IEA (7):
CFAP65, CFAP97D1, CFAP43, CFAP44, CFAP206, DRC9, CFAP157
